GO term: oscillatory muscle contraction
Species: Drosophila melanogaster
Database: Gene Ontology annotations
Description: A process in which force is generated within oscillatory skeletal muscle tissue, resulting in a change in muscle geometry. Force generation involves a chemo-mechanical energy conversion step that is carried out by the actin/myosin complex activity, which generates force through ATP hydrolysis. Oscillatory muscle contraction occurs in insect wing muscles and is characterized by asynchrony between action potential and contraction and by stretch activation.
Identifier: GO:0014703
Parent terms: is a voluntary skeletal muscle contraction
Aspect: biological process
Evidence codes: IMP mutant phenotype

Genes annotated directly (1):
- fln (flightin): involved in, IMP PMID:12954604; IMP PMID:21593450
